Disease: autosomal recessive osteopetrosis 4
Species: Rattus norvegicus
Database: Alliance of Genome Resources disease annotations
Description: An osteopetrosis characterized by autosomal recessive inheritance that has material basis in homozygous or compound heterozygous mutation in the CLCN7 gene on chromosome 16p13.
Identifier: DOID:0110944
Synonyms: infantile malignant osteopetrosis 2; OPTB4
Parent terms: is a autosomal recessive disease; is a osteopetrosis
Evidence codes: IEA electronic annotation

Associated genes (1):
- Clcn7 (Cl-/H+ antiporter 7): implicated via orthology, IEA based on CLCN7 (Hsa), Clcn7 (Mmu)
